# hsa00650 Butanoate metabolism

Organism: Homo sapiens
Source: miEAA, miRWalk Pathways mature

microRNAs (56):
- hsa-let-7f-5p
- hsa-miR-215-5p
- hsa-miR-1-3p
- hsa-miR-375-3p
- hsa-miR-34a-5p
- hsa-miR-346
- hsa-miR-1226-3p
- hsa-miR-421
- hsa-miR-18a-5p
- hsa-miR-15b-5p
- hsa-miR-335-5p
- hsa-miR-124-3p
- hsa-miR-155-5p
- hsa-miR-18a-3p
- hsa-miR-130b-5p
- hsa-miR-191-5p
- hsa-miR-23b-3p
- hsa-miR-128-3p
- hsa-miR-19b-3p
- hsa-miR-152-3p
- hsa-miR-99b-5p
- hsa-miR-769-3p
- hsa-miR-30c-5p
- hsa-miR-9-5p
- hsa-miR-122-5p
- hsa-miR-24-3p
- hsa-miR-328-3p
- hsa-miR-484
- hsa-miR-22-3p
- hsa-miR-16-5p
- hsa-miR-1301-3p
- hsa-miR-96-5p
- hsa-miR-92a-3p
- hsa-miR-7-5p
- hsa-let-7b-5p
- hsa-miR-615-3p
- hsa-miR-326
- hsa-miR-26b-5p
- hsa-miR-20a-5p
- hsa-miR-27a-3p
- hsa-miR-106b-5p
- hsa-miR-21-5p
- hsa-miR-1260b
- hsa-miR-186-5p
- hsa-miR-497-5p
- hsa-miR-192-5p
- hsa-miR-98-5p
- hsa-let-7a-5p
- hsa-miR-877-3p
- hsa-miR-3176
- hsa-miR-766-3p
- hsa-miR-193b-3p
- hsa-miR-877-5p
- hsa-miR-145-5p
- hsa-miR-100-5p
- hsa-miR-151a-3p
